# autophagy: absent

Organism: Candida albicans SC5314
Source: Candida Genome Database phenotype annotations

The delivery and degradation of autophagy markers to the vacuole via the autophagic pathway.

Genes whose perturbation gives this phenotype (1):
- ATG9 (autophagy protein): null, homozygous diploid, classical genetics, mutant biofilms lack formation of autophagosomes PMID:39722442
